# ZNF136 (zinc finger protein 136)

Organism: Homo sapiens
Source: ChEA3 tissue library, endocrine glands
Content: genes co-expressed with the factor in samples of this tissue

Co-expressed genes (300):
ZBTB11 RP11-507K12.1 ARHGAP5 SOCS4 ZNF441 RBL1 MKLN1 ZNF700 AMD1 FUBP1 AKAP9 LAMP2 SRPK2 ZNF433 CTD-2561J22.2 ZNF887P RRAGD RP11-1070B7.2 CNTRL CELF1 AC004980.10 GPNMB RALGAPA1P1 TMEM38B ZNF844
ZNF14 MAGEA12 NUP58 CSAG1 ADAM20 INSYN2A MTND4P32 HDGFL1 RP11-1070B7.3 MCM7 RP4-814D15.1 ANKRD17 NCR3LG1 ZNF680P1 CHD8 ZKSCAN8 PSEN1 ZNF35 MAGEA2B ODC1 ZNF44 HRK USP36 CTD-2540L5.9 TAF9
THAP12P3 BRAF AC004980.7 SLC39A14 NUFIP2 KLHL11 ARRDC3 PTGS2 NPAT GAPVD1 RLF NBPF26 PPM1AP1 RAB8B RP11-330M2.4 SLC19A2 NEU1 CFHR3 WDR49 ZNF627 IFRD1 MAGEC2 SDCBP LCORL REV3L
CHD1 XRCC3 ZNF625-ZNF20 MTND5P26 LIN54 KRT18P54 SHOX2 ZNF649 ZNF878 RBM24 RBM15 MAGEA2 YWHAG ANKHD1 PAXBP1 SGPP1 VCX3A DYRK3 HBP1 CTDSPL2 ZNF221 RCOR1 AC073091.2 HACD2 CTBP2P8
KLHL26 GREB1L VCX3B FAM111B TMEM38A USP37 PAGE2 TYW1B SEPTIN7P6 SLC6A8 RP11-272L13.4 RP11-30H9.1 ZNF367 RRN3 AHR OR2W6P ZNF410 ZNF473 CSAG4 RP11-753G20.2 BAZ1B RP11-959I15.1 PPP2R2A PPP1R15A PUM1
UBE4A RASAL2 ARL5B DDX6 ZFYVE1 TWSG1 GPR3 SUCLA2P2 MYH13 FERMT2 M6PR ZNF394 HMGB1P14 OR2L1P ZNF146 TET1P1 KLHL15 ZNF398 MAGEA1 TRIM9 ZNF430 RABGEF1 ELL ZSCAN20 YES1
RPL21P121 ZNF644 ZBTB34 XRCC2 RP11-767N6.2 ULBP3 CDK2 CEND1 EZH2 NFYA ATAD2 PHB1P12 ZNF823 RPL23AP30 FBXO33 NUP153 FRAT2 RP11-393I2.2 ZNF317 MARK2P8 MFAP3 ZNF852 TOP3A POLR3D PNP
RPL7AP65 ADM ILRUN CTD-2114J12.1 RP11-225N10.3 PEX13 VGF HEPACAM2 EIF4A2P2 CDKN2AIP ZNF451 CXADR VMA21 TMPPE ARL13B NOTCH2NLA RAD17P2 C9orf153 SOS2 MAGEA3 SCAF8 MTPN SMG1 SCML1 PPP1R12A
ZNF443 HIF1A C4orf46 RP11-235P11.1 PDE12 PTAR1 ZNF292 RP11-18B3.2 MTCYBP32 GARRE1 RPRD1B ZBTB10 HECTD2 SMURF1 BAG4 EAF1 TIPARP AC006539.3 ZNF654 VDAC1P12 TFRC LEMD3 HES4 SAR1A DPY19L2P3
KLF10 ZNF324 SPAG9 PVR CEP152 HBS1L ZNF695 PMS2P3 FHIP1A CTB-152G17.5 MXD1 ARRDC4 KYAT1 TNFAIP6 PPM1D KCTD7 NAMPTP1 CYCS ATG14 DONSON ADAM21 HECA B3GNT5 PLSCR2 RHOQP1
SYNJ1 UHRF2 CDC25A TXNL4B REST MTATP6P19 KPNA4 DTL RNGTT GATAD2B GEM FRYL GNG12 C2orf66 TXNDC16 CD70 WDR47 WNT16 RP3-406C18.2 AC018463.4 RELT IL23R RPS6KA3 ZNF300 RP3-407E4.4
HOXA11 GLA NDUFB8P1 MDFIC ZNF782 RP11-272L13.2 LTN1 ATAD5 SMG1P3 COX6A1P2 PCSK1 ADCY8 TET3 PNRC2 AFTPH ZNF442 MIA TYRO3P ARFIP1 DUTP2 AC002075.3 ZSCAN21 ADCY10 PDHA1P1 HELLS
